Mouse 256 L5 PT RSP-ACA
Mus musculus, Enrichr library Allen Brain Atlas 10x scRNA 2021

Set type: marker genes of a cell type
Resource: https://portal.brain-map.org/

Up-regulated or higher (34):
- Atg10 (autophagy related 10)
- Cds1 (CDP-diacylglycerol synthase 1)
- Chd8 (chromodomain helicase DNA binding protein 8)
- Dexi (dexamethasone-induced transcript)
- Efcab6 (EF-hand calcium binding domain 6)
- Elapor1 (endosome-lysosome associated apoptosis and autophagy regulator 1)
- Fosl2 (fos-like antigen 2)
- Gps2 (G protein pathway suppressor 2)
- Hmgcll1 (3-hydroxymethyl-3-methylglutaryl-Coenzyme A lyase-like 1)
- Hnrnpul1 (heterogeneous nuclear ribonucleoprotein U-like 1)
- Lyrm4 (LYR motif containing 4)
- Morn1 (MORN repeat containing 1)
- Mtmr9 (myotubularin related protein 9)
- Pip4k2b (phosphatidylinositol-5-phosphate 4-kinase, type II, beta)
- Plpp6 (phospholipid phosphatase 6)
- Rap1b (RAS related protein 1b)
- Retreg1 (reticulophagy regulator 1)
- Rnf217 (ring finger protein 217)
- Scg3 (secretogranin III)
- Sec61bl (SEC61 translocon subunit beta like)
- Shc3 (src homology 2 domain-containing transforming protein C3)
- Smc5 (structural maintenance of chromosomes 5)
- St6galnac3 (ST6 (alpha-N-acetyl-neuraminyl-2,3-beta-galactosyl-1,3)-N-acetylgalactosaminide alpha-2,6-sialyltransferase 3)
- Stam2 (signal transducing adaptor molecule (SH3 domain and ITAM motif) 2)
- Thoc2l (THO complex subunit 2-like)
- Tlcd4 (TLC domain containing 4)
- Tmem200a (transmembrane protein 200A)
- Tulp3 (TUB like protein 3)
- Vat1l (vesicle amine transport protein 1 like)
- Wwc1 (WW, C2 and coiled-coil domain containing 1)
- Zdbf2 (zinc finger, DBF-type containing 2)
- Zfp64 (zinc finger protein 64)
- Zfp91 (zinc finger protein 91)
- Zng1 (Zn regulated GTPase metalloprotein activator 1)

Down-regulated or lower (9):
Rps20, Elavl2, Nav2, Nsg1, Mmp16, Zbtb20, Tnr, Satb2, 1500011B03Rik
